Organism: Mus musculus
Source: DoRothEA, low-confidence levels D and E
Confidence scale: A (highest, curated) to E (lowest, predicted from motifs or co-expression)

Confidence D, negative mode of regulation (1):
Htr1a

Confidence D, positive mode of regulation (128):
Wac, Syt11, Gclc, Pnpla6, Kdm2b, Gata2, Gon4l, Spatc1l, Slc25a35, Tpt1, Cct7, Fis1, Rgl2, Cnot1, Dpp9, Zfp821, Rfk, Ubc, Ptcd1, Ifrd1, Polr3e, Gsk3b, Aloxe3, Ppp1r12c, Per1,
Cited2, Dazap2, Ss18, Khdrbs1, Mboat7, C1qtnf6, Ing3, Mcat, Med12, Ankrd9, Rfx2, Slc35f2, Prpf31, Fhit, Fam168a, Stk35, Rnu5g, Gpr137, Zc3h12c, Trim41, Arhgap17, Mta2, Extl3, Ensa, Pik3r2,
Tmem167b, Serpinb1a, Atp5mf, Cenpo, Fbxl19, Dlg4, Actr1a, Garnl3, Trp53rka, Ube2m, Atg4b, Dcaf11, Inpp5b, Camta1, Ptrhd1, Aak1, Hbp1, Mark2, Proser3, Zfp687, Tmem80, Izumo1, Tbcb, Gdf5, Srrm2,
Cryzl1, Hnrnpr, Spats2, Zfp518a, Sptan1, Fam117a, Serpinb1b, Grk1, Apold1, Hjv, Rnase4, Nectin2, Zc3h4, Tmbim6, Serpinb1c, Grk6, Mgrn1, Nucb1, Ppp6r3, Egr2, Eif4g3, Zhx3, Snrpd3, Irf2bp1, Brsk1,
Wee1, Pdia4, Rac3, Stil, Hnrnpul1, Cand1, Bcat2, Sdccag8, Tarbp2, Zfp280d, Gpbp1l1, Plxdc1, Creb1, Jade1, Mnt, Nfatc2ip, Ift140, Faf2, Maf1, Zbtb33, Khk, Sp4, Arl15, Rps19bp1, Trim45,
Trp53rkb, Prrc2a, Arid1a

Transcription factor: Deaf1 (DEAF1, transcription factor)
